maintenance of protein location in mitochondrion (GO:0072656)
Mus musculus, miEAA, GO Annotations indirect mature

microRNAs (21):
- mmu-let-7b-5p
- mmu-miR-181b-5p
- mmu-miR-214-3p
- mmu-miR-466i-3p
- mmu-miR-384-3p
- mmu-miR-1969
- mmu-miR-362-3p
- mmu-miR-199a-3p
- mmu-miR-466o-3p
- mmu-miR-342-5p
- mmu-miR-709
- mmu-miR-329-3p
- mmu-miR-101a-3p
- mmu-miR-182-5p
- mmu-miR-466m-3p
- mmu-miR-421-5p
- mmu-miR-149-5p
- mmu-miR-150-5p
- mmu-miR-466f-3p
- mmu-miR-155-5p
- mmu-miR-29b-1-5p
